Insm1 (insulinoma-associated 1) (part 2 of 2)
Mus musculus, TFLink, small- and large-scale evidence

Targets, continued:
Kazald1, Cers6, Aasdh, Tmod3, Cfap210, Elavl2, Nab1, Senp3, Add3, Mid1, Dand5, Grpr, Prob1, Parn, Rsrp1, Arid1a, Mettl17, Psmb9, Rhbdd2, Acvr1, Zbtb17, Hk1, Actr1b, Tbp, Sorcs2,
Rictor, Fhip2a, Cryzl2, Prdm11, Api5, Dpp7, Lonrf1, Foxk2, Cenph, Kras, Golgb1, Arid3b, Gls, Asap3, Prdx4, Rnf166, Iqgap2, Spryd7, Ttc1, Inpp5b, Dennd2a, Gucy1b1, Wdr54, Cdk1, Serinc1,
Adgb, Pnma8a, Ntm, Atp2c1, Inka1, Scamp5, Dusp11, Slitrk5, Arhgap21, Smarcd2, Map2k6, Nsun5, Hs6st1, Tmem177, Eef2kmt, Dixdc1, Ppa2, Pxk, Adgra2, Zbtb12, Rnf44, Fam234a, Tspan4, Gnl3, Hmox2,
Cdk5rap2, Mrpl19, Degs2, Brinp2, Map7d1, Kcnk13, Cyp1b1, Rnft1, Eif4e, Sgce, Bloc1s4, Filip1l, Kdf1, Marchf7, Vat1l, Ahctf1, Crtc3, Coxfa4, Phf19, Mafk, Gm8113, Grina, Urb1, Nelfe, Slc37a3,
Slc35f6, Frs2, Tmem165, Zfp764l1, Ankrd2, Zmat3, Stxbp1, Spats1, Abhd14b, Cap1, Eid2, Mlh1, Cda, Pde8a, Neurl1b, Tox, Slc22a15, Cpd, Atxn7l3b, Ndufab1, Ubl4a, Dhx58, Abcf3, 4930579F01Rik, Etfbkmt,
Gcnt1, Tnr, Mrpl11, Exd2, Abi1, Tatdn2, Gnaz, Cep63, Hexa, Slc6a6, Rmp64, Cdh7, Larp1, Rpap1, Pecam1, Trim68, Arsg, Cpsf6, Trnp1, Trmt1, Golm2, Lrp8, Pkhd1, Apobec3, Trmt13,
Blmh, Unc13a, Gm10190, Eif6, Noxo1, Myh10, Ralgps1, Hax1, Naxe, Uqcc2, Qki, Cnih4, Nup155, Rasl11a, Srcin1, Akap13, Rdx, Rragd, Mrpl3, Trip4, Nt5e, Atp5f1d, Gpr63, Ube2j2, Fndc11,
Magi2, Sack1d, Elmo2, Nhsl1, Pde4b, Ffar4, Sin3a, Atp5f1a, Fbxo31, Dynll2, Paip1, Coq9, Dll3, Pou2f1, Bcl6b, Pex19, Fam110d, Sumf1, Mad1l1, Acacb, Tlcd3a, Pcolce, Wdr18, Rabep2, Nt5dc1,
Chmp4b, Dlat, Kremen2, Robo3, Fbxw7, Rab2b, Nxph1, Zbtb7a, Tmem230, Ppp6c, Imp3, Iscu, Gem, Fras1, Psph, Or13a26, Casp9, Snx12, Acly, Gm11733, Chchd6, Stx4a, Impdh1, Tmem80, Csde1,
Lmln, Dnah11, Pmvk, Bace1, Tmem161b, Slc45a4, Mrpl58, Camta1, Tmem67, Cyb561, Rabgap1, Mob1a, Neurl1a, Nuf2, Bloc1s6, Nsl1, Zfp609, Naa20, Cxxc1, Slc66a2, Cep85, Ppp5c, Pds5b, Cfap44, Rnf123,
Or6z6, Rbm4b, Tut1, Coq5, Srpk1, Nek3, Tmem63b, Rpusd2, Cdyl, Tppp, Rb1, 1810024B03Rik, Trappc5, Il1r1, Gm5148, Prg4, Gprasp2, Rere, Dmtf1, Nbas, Dbt, Ncaph2, Gm20390, Ppif, Ctnnd1,
Trim25, Ercc6l, Rac1, Calm2, Eprs1, Polr3gl, Med25, Vamp1, Gfm1, Pced1a, Crkl, Tbl2, Kcnab1, Ddx27, Phb2, Vgll4, Trappc12, Acsl4, Slc12a9, Ormdl3, Cnot4, Mindy2, Avpr1a, Fev, Tmem270,
Gpkow, Stk11ip, Gm6658, Dpp8, Fgf11, Pptc7, Naa35, Ccdc6, Ptpn6, Zfp940, Sft2d2, Cdin1, Kbtbd2, Dbi, Rer1, Prkcz, Cntrl, Wdr75, Sar1a, Slc41a2, Entpd3, Cfap251, Kcnmb2, Cfl2, Pnma1,
Capns1, Sra1, Cdc42ep4, Mgat5b, Vgf, Tmc4, Mettl13, Prss41, Ap2a2, Bcap29, Prrt1, Rpp30, Cfap69, Dap3, Tjp2, Washc2, Gpd1, Wdr83os, Aptx, Scg3, Dnajc25, Ccndbp1, Ppcdc, Dync2i1, Asb3,
Rmdn1, Cmss1, Fancg, Adra1b, G6pc3, Adsl, Lrrc28, Maged1, Dmxl1, Dok4, Znrd2, Adgrl3, Borcs5, Maea, Elmod1, Arl6, Pphln1, Arid5a, Smu1, Ctnna1, Selenbp1, Socs4, Ankrd39, Kcnb1, Fosl2,
Pcgf1, Swap70, Rps29, Filip1, Gata2, Rundc1, Id4, Phkb, Tspear, Bcas3, Ash1l, Lpcat3, Entrep3, Hnrnpd, Il1r2, Chchd7, Synrg, Cdk20, Rasa1, H2ac10, Gm26938, Ccdc57, Pdzd7, Nobox, Cped1,
Srd5a3, Kcnip1, Fut10, Wfikkn1, Inhba, Nktr, Plin2, Zfp408, Rerg, Qrsl1, Spef2, Adgre5, Tmem130, Sec24d, Bsg, Shisal1, Med21, Otulin, Nt5c1a, Apbb3, Tmem183a, Arf4, Eef2k, Dennd2b, Magohb,
Cacng3, Upf3b, Myo19, Arl5b, Zfp664, Tex26, Nfkbia, Wwox, Dpm2, Phactr1, Gskip, Fhit, Ephb6, Nars2, Sh3kbp1, Slc52a3, Nr4a2, Tbpl1, Adgrb2, Ttc39b, Kcnu1, Trmt10c, Fhod3, Gnai2, Rps6,
Stk10, Pstpip1, Dusp13, Hoga1, Rhbdd3, H2-K1, Slco4a1, Wdr26, Shc4, Ccdc34, Lrrc27, Hirip3, H3c1, Or10ak8, Ate1, Bcl2l11, Oas1d, Znrf3, Sec14l1, Melk, Cabin1, Nek2, Thap7, Usp12, Surf6,
Teddm2, Hbs1l, Grk2, Ska1, Sgip1, Tmem240, Herpud1, Qtrt1, Rprd1a, Etv4, Med7, Runx2, Acot13, Jdp2, Or5ak4, Rab2a, Bach2, Amz1, Ntmt1, Bcl2l12, Zfp27, Ankrd54, Hnrnph3, Gm20695, Wiz,
Rnf182, Sh3bgrl3, Stat3, Snap23, Arhgef28, Mcmdc2, Slc25a26, Tceal8, Ankrd55, Gsdmd, Cnppd1, Tmem229b, Mrgpre, Scfd2, Ranbp3, Crygf, Nek10, Pepf, Mthfd2l, Tfcp2, Pnrc2, Zfp94, Clasp2, Ppia, Rgl2,
Slc30a1, Zc3hav1l, Stx19, Patz1, Ntng1, Riok3, Chd7, Gja4, Stk3, Tm9sf4, Ptprr, Atg16l1, Zfp568, Nhp2, 3300002I08Rik, Gatm, Ndufb3, Tm7sf3, Dbp, Myl12b, Cfap97, Vnn3, Dok1, Dph6, Coro2b,
Cdc42ep3, Batf3, Fcmr, Wdr25, Cracd, Gak, Ndrg4, Srd5a1, Rnf8, Pag1, Zfp937, Fstl5, Arrb1, Cacnb3, Zfp354a, Ncaph, Uba3, Sdk2, Ccdc22, Git1, Myc, Ptp4a2, Mical2, Ripk2, Coq8a,
Zfp949, Prpsap2, Mtmr9, Klhl3, Psma7, Atf5, Arb2a, Tmem39b, Rbm12b1, Lnpk, Ppil2, Prorsd1, Celf2, Galm, Zfp354b, Tmem222, Fgf15, Eaf1, Cacul1, Rph3al, Cttnbp2nl, Fus, Tyw2, Fetub, Lclat1,
Gm26965, Marchf6, Atg14, Sox12, Calu, Brms1l, Brsk1, Nr1h2, Sf1, Blcap, Scrib, Cd274, Septin1, Gripap1, Il18, Spg7, Slc16a3, Psmb8, Abca4, 3110070M22Rik, Cul4a, Zfp64, Trim67, 4933424G06Rik, Zdhhc15,
Prss53, Mical1, Anp32a, Ifi27l2b, Atp2b2, Stard6, Snx25, Pabpn1, Prxl2a, Lin7c, Dsn1, Glb1l, Akt1, Cdh18, Rpl18a, Glrx3, Zfp738, Abhd3, Tspan18, Madcam1, Tmem214, Plekhb2, Phldb2, Cep57l1, Dcdc2b,
Ttll6, Zc3h11a, Herc3, Pabpc1l, Eif2b4, Lrrc8d, Homer1, Dusp3, Alcam, Lysmd1, Dync1h1, Iba57, Pdxp, Naf1, Vps16, Ccdc158, Epop, Frmd5, Gemin6, Gdf9, Yipf4, Ppid, Rab1b, Rev3l, Ube2h,
Bbs9, Timp2, Slc25a11, Ikbkg, Nmi, Inpp5f, Pigt, Nmral1, Csnk1d, Prdm8, Tapbp, Thoc6, Cdt1, Fmo1, Cul4b, Ankrd52, Ktn1, Rab3gap2, Dpy19l4, Eif2ak4, Mansc1, Spg11, Mrpl52, Cdca5, Snapc2,
Ss18, Calm1, Gemin7, Parp10, Mta2, Slc3a2, Ccnc, Rbfox3, Anapc10, Ppme1, Nipa2, Aldh7a1, Abhd18, Arrb2, Rgcc, Osbpl7, Sptbn1, Stat5b, Rad1, Edar, Gcat, Vps8, Bptf, Elovl6, Rdm1,
Tbcel, Nkd2, Mapk1ip1l, Cacna1e, Mdga1, Nfkbid, Ticam1, Iffo1, Rhoq, Iars2, Mdh1b, Rgs7, Cep128, Glod4, Grid2, Tafa1, Pacc1, Tnfaip1, Hapln1, Tk1, Cyth1, Zfp113, Mideas, Det1, Snapc1,
Glis2, Cd320, 4930558K02Rik, Rwdd3, Plcb1, Fpgt, Plxnb2, Zfp395, Smpd2, Abhd15, Katnal2, Trappc2b, Farsa, Spata7, Cdk5r1, Mfsd8, Tent4b, Atg9a, Cipc, Phf8, Ccdc63, Caskin1, Mtmr4, Akr1c12, Rpl23a,
Dcun1d4, Gcnt2, Abca3, Gstm4, Ranbp6, Mrpl35, Prrt3, Catip, Specc1, Yars1, Epm2aip1, Entpd7, Eva1c, Ubqln1, Tank, Morf4l2, Cep126, Gm10778, Dipk1b, Pak1, Tvp23a, Gcc2, B3galt5, Pola1, Nedd4,
Troap, Nit1, Pex10, Ubxn11, Mgst3, Sectm1b, Slc39a14, Insig1, Zfp846, Ptger1, Zfp947, Tsnax, Insyn2b, Etv1, Shq1, Ppp1r42, Nthl1, Trp53bp1, Abhd14a, Smg8, Cdk7, Cdon, A630076J17Rik, Mospd2, Tlk1,
Crybg1, Ptdss2, Hcn1, Zcchc9, Vti1b, Crebl2, Fibp, Bin3, Aipl1, Socs1, Cerk, Nxt2, Lin28a, Gpsm1, Nol6, Prdm1, Mtg1, Nfx1, Cwf19l1, Gfap, Cdhr18, Ipcef1, Abcd3, Prr11, Cltc,
Mki67, Qdpr, Tmem101, Gm9955, Ruvbl2, Frg2f1, Large2, Dnajc8, Gck, Slu7, Ranbp2, Gm43738, Dusp15, Pcyt1a, Nova1, Ndnf, Rcan1, Pcdhgc3, Trp53, Tlcd1, Banp, Eif4enif1, Kdm5b, Arhgap29, Arhgef40,
Bbs1, Abt1, Tasor, Lrrc8b, St3gal3, Tmem65, Ikbke, Sppl2b, Rrp9, Polr1c, Trim3, Zkscan4, Rbm38, Slc35e2, Lars2, Meis2, Slc5a10, Pik3r4, Slc29a1, Tmprss4, Gga1, Zfp385a, Rpl6, Cmtm6, Stx18,
Stambpl1, Rtn3, Pknox1, Kat5, Adamts6, Gm27029, Cers2, Acin1, Zfp93, Celf1, Irak1, Lsm5, Asb4, Mrps22, Exoc7, Rnf19b, Kif3b, Nphs1, Fsd1l, Trim28, Glul, Ppfia3, Mfap1b, Rpl18, Cdadc1,
Tmub1, Psmb4, Rab32, Setx, Rpl13, Itpka, Xlr3a, Socs5, Pdcd7, F11r, Rabggtb, Rnf167, Septin3, Ppp1r10, Atosb, Wasf2, Arhgap22, Fdx2, Nlrx1, Ssr1, Hdhd3, Errfi1, Wwc2, Mturn, Foxn2,
Nkap, Smpdl3b, Bad, Spag9, Cdk8, Styk1, Elf5, Zfat, Gm8108, Alyref, Lypla2, Pdha1, Cep170b, Hip1, H1f10, Ptprd, Dcxr, Coro1a, Fignl1, Cxxc4, Vps50, Hsd17b10, Zfp874a, Cmip, Braf,
Usp45, Rap2c, Boll, Rad52, Ppp1r21, Emc10, Ube2c, Ubl3, Rapgef1, Srr, Tspan2, Sbno1, Shf, Bco1, Pfn2, Pgbd5, Gpd1l, Bicdl2, Sez6, Myo6, Dnase1l1, Mfsd1, Slc3a1, Esam, Blnk,
Cox8a, Bub3, Prim2, 4930522L14Rik, Pnkp, Ndufa7, F2, Kdm4c, Rnf103, Samtor, Dip2a, Spin2c, Il1rapl2, Nrsn1, Satb1, Rfx5, Slc6a19, Pbx2, Fn3k, Spart, Slc35b1, Pdlim2, Wdr70, Kif26a, Tbx6,
Ppp2r1a, Pfas, Pik3c2g, Mms22l, Xylt2, Abcb8, Atp8b5, Psmd7, Nfix, E4f1, Dhx37, BC051142, Srrt, Gtf2a1, Mtnr1a, Mrpl15, Mast4, Zfp46, Slc35e4, Lpar1, Agl, Gdf11, Fbxo28, Sh3pxd2b, Rrm2b,
Pcdh1, Lnx1, Ikzf2, Nim1k, Arhgap39, Agap3, Itgb5, Ark2c, Dmap1, Zfp239, Gna11, Mmp9, Igsf9, Elf4, Prkag2, Uxs1, Depdc5, Lrrc47, Fam3c, Lrfn1, Cdk14, C1qbp, Usp4, Cx3cl1, Ccdc51,
Srek1ip1, Mrpl48, Lyzl6, Zfp58, Pwp2, Ramac, Smurf1, Sgtb, Nfasc, Rabl2, Zmiz2, Hmgn3, Gm9958, Mocs3, Eif3m, Trpc4, Xrcc2, Pdgfra, Psenen, Prcp, Isyna1, Bod1, Pde6c, Tmem203, Anks1b,
Zfp141, Flvcr2, Mnd1, U2surp, Zbtb34, St6gal2, Spop, Ttyh3, Ipo8, Smim31, Aplf, Pank2, Cops4, Stx8, Mtr, Gm5447, Cimip5, Chd4, Epha3, Atraid, Rbm12b2, D5Ertd579e, Psmb5, Steap2, Neu3,
Rfx2, Ak1, Clrn1, Hras, Eml1, Slc38a12, Anapc5, Pno1, Ap3s2, Samd9l, Anapc4, Adprm, Gde1, Pcdhb13, Mtdh, Nmt1, Ccdc15, Cs, Drc10, Dusp8, B4galt7, BB014433, Oacyl, Tpcn1, Cnot6,
Acad11, Ccdc66, Apmap, Gmcl1, Puf60, Tmem208, Eif2ak3, Fuca2, Samd13, Cer1, Tmprss7, Rufy3, Alg1, Hdac5, Krt7, Mrps2, Zcchc10, Fam131a, Tcf12, Lrrc61, Ripor2, A530084C06Rik, Psme2, Ncoa1, Rnf122,
Slc37a1, Sema6d, Gle1, Cyb5r1, Lrig1, Chaf1a, Dpysl3, Crbn, Msi2, Tpm1, Smyd2, Arl4d, Taf12, Lmf2, Large1, Bnip1, Mars1, Cars1, Trnt1, Ccdc77, Olfml3, Lrrc14, Cops8, Adarb1, Cfap46,
Ptprs, Nyap2, Atxn1l, Lrrfip1, Olfml2a, Lman1, Otub1, Dok7, Lfng, Pkd1, Vkorc1, Ddt, Naa60, Abcb6, Rcbtb1, Rbm47, Ibtk, Ss18l1, Camta2, Zfp579, Actr3b, Ckap5, Arhgap19, Zfp267, Mfsd6l,
Minar1, Nme9, Zfp114, Tbce, Wwp2, Rhbg, Lrrc4, Mrm3, Mrpl14, Nhlrc2, Commd1, Insm2, Stard5, Rpl30, Psme1, Mon1a, Exosc3, Mrpl16, Fam117a, Ppm1h, Cbr3, Cenpl, Polrmt, Lyrm2, Pms2,
Cntnap5a, Susd2, Spata2, Furin, Pkn1, Hivep3, Zfp235, Trpc4ap, Stk4, Arpc4, Cbx7, Cog4, Idnk, Fbxl14, Psg16, Flcn, Emc8, Gdap2, Pcdha1, Stk25, Atg2b, Lrrc8c, Rbm26, Tdp2, Smim29,
Cemip, Otud7b, Col27a1, Ptpre, Tbrg4, Rnf19a, Mpc1, Snx14, Rab31, Zfp386, Utp4, Slirp, Hs3st2, Scn1a, Slc6a8, Syne2, Ago1, Mrps9, Sh3rf3, Zfp628, Poll, Derl1, Mfap3, Pcdh19, Rnf216,
Zfp850, Ppp1r3d, Natd1, Ei24, Pcnp, Pik3r2, Tecpr1, Kat2a, Tpd52, Larp7, Ahcyl1, Ppp1r3f, Fzd8, Ahcyl2, Cck, Nup93, Slc4a10, Rasgef1c, Hps1, Rsl24d1, Gm42957, Bckdk, Fkbp5, Sergef, Rps15,
Kif22, Ggnbp1, Tpd52l2, Dgat1, Cep41, Pdcd2l, Cnot1, Spag5, Cenpa, Elof1, Wdr59, Unc119b, Msantd2, Homer3, Sertad1, Klhl20, Cflar, Naa15, Vstm2l, Dus1l, Rell2, Llgl1, Lix1, Spcs2, Iqgap1,
Cfap77, Aldh18a1, Pomt2, Gale, Egr2, Pdgfd, Nol11, Zfyve16, Asah1, Tulp4, Cdk10, Mpp7, Slc30a9, Orc6, Sike1, D130043K22Rik, Wdfy3, Evx1, Armcx2, Zmynd15, Pld2, Cpq, Pip5k1c, Ubap2, Thyn1,
Ush1c, Rmdn3, Slc1a2, Ccdc40, Ank2, Svil, Tmtc4, Yipf6, Zfp516, Raph1, Trim35, Mrps10, Mipol1, Knl1, St6galnac4, Prdm10, Nrtn, Alkbh1, Ywhae, Prkx, Cacna1c, Pxylp1, D16Ertd472e, Zfp729b, Parl,
Mmp16, Npdc1, Rbsn, Foxd2, Srpra, Foxa3, Nkain1, Cend1, Fastkd3, Trmt61a, Foxk1, Iqcb1, Tmem135, Tg, Sec11a, Pitpnm3, Phip, Bcl10, Ergic1, Zfp672, Csgalnact2, Nop2, Eml2, Prickle2, Slc16a11,
Rbm10, Ccdc71, Taok3, Palb2, Taf6l, Aars1, Gmps, Slc25a42, Rgs4, Zfp446, Arfgef2, Nsun2, Sdc4, Nap1l3, St8sia4, Dpagt1, Nos1ap, Srpk2, 4930503L19Rik, Kif23, Ccnd3, Slc25a25, Rasgrp2, Zfp326, Tada3,
Pcsk6, Mast2, Rab28, Unc45a, Piezo1, Snx29, Sntg2, Tex10, Usp31, Tmem266, Abhd13, Nlgn1, Ankle1, Pianp, Gm20431, Emg1, Insl5, Josd1, Ddb1, Tcerg1l, Zswim7, Sema4f, Nudt17, Krtap17-1, Stk16,
Ccdc59, Mapkapk2, Rbm43, Dtd2, Aebp2, Kcnh2, Ntaq1, Vps11, Ddx54, Ampd2, Lrrc20, Trbv31, Igbp1, Rtn4r, Pask, Ifrd2, Rbbp4, Msrb2, Yap1, Pnpo, Angel2, Supt20, Tspan13, Mycn, Cdc37,
Ttc19, Plag1, Zpbp, Ppm1a, Atg2a, Araf, Spata6, Rap1gap, Ythdc1, 2810021J22Rik, Srrm3, Man1a, Osbpl10, Capn5, Slc37a2, Fbxo43, Prps1, Snx5, Cdkn2a, Zbtb8os, Tspan1, Kxd1, Wbp11, Pemt, Phf21b,
Ube2o, Rtl8c, Ppp1r12a, Fastkd1, Zyx, Krtcap3, Zfp219, Btbd19, Ccdc38, Ddx39b, Slc9b2, Stt3b, BC029722, Pcdhac1, Afmid, Fam171b, Lrp2bp, Nup133, Msx3, Gosr2, Polr2c, Kctd10, Sptlc1, Cep120, Hyls1,
Acot5, Ostc, Mak16, Zmym5, Per1, Dnajc11, Kirrel1, Foxq1, Shank3, Meig1, Copg2, Ajuba, Bbs7, Znfx1, Snx32, Nsun6, Rnf20, Cpne5, Abcf2, Zranb2, Ppp2cb, Atp5f1e, Adam17, Trib1, Dcaf17,
Dnajb1, Tdrd9, Crocc, G430095P16Rik, Napg, Trim34a, Mrps30, Zfp729a, Rab27a, LTO1, Palld, Trpm8, Igf2r, Suv39h2, Dmac2, Hdac9, Psma5, Sar1b, Kcnab2, Gtf2h3, Morn2, Tle3, Map3k3, Tfap4, Cenpw,
Thtpa, Mat2b, Psma6, Sdf2l1, Slx9, Gpr6, Slc12a5, Ccpg1, Prps1l3, Lmx1b, Lrp11, Polr2e, Tubgcp6, Psat1, Mrpl53, Pcdha11, Pcid2, Pop7, Nmrk1, Set, Gcsh, D3Ertd751e, Cenpe, Itih1, Clns1a,
Id1, Tbc1d13, Otof, Nipsnap1, Ewsr1, Arhgef19, Cyp4v3, Ube2e3, Cep104, Upp2, Pgghg, Zfp65, Dido1, Clk4, Kcnc1, Gfer, Rbpjl, Trub1, Lrrc24, Slamf6, Pfkfb4, Cplane2, Rcc2, Dolk, Ucp2,
Rap1gds1, Fbxo48, Itprid2, Bbs5, Kcp, Cycs, Pisd, Rogdi, Iqce, Esco1, Gsk3b, Fasn, Prdx3, Vps13c, Tph1, Map2k1, Hoxb5, Mafg, Cav1, Wfdc3, Poln, Kif19a, Map3k20, Ggt7, Cct2,
Ethe1, Wdr31, Clk2, Zfand2a, Ctnnbl1, Ndufa5, Zfpl1, Prn, Egf, Meiosin, Upk3a, Plekhg5, Bcl2l13, Afp, Uty, Hepacam2, Uba5, Creg1, Wdr53, Elovl5, Cib3, Slc7a6os, Oxsm, Tfip11, Zfp87,
Grk5, Il15ra, Dnaaf11, Snapc5, Iqgap3, Dbndd1, Ralgds, Cyp2j6, Ppt1, Socs7, Zfp157, Mynn, Klf4, Golga4, Nsmce1, Arhgef7, Armc8, Slc7a5, Kif17, Bbx, Pex11g, Mlf2, Mrln, Dstyk, Elovl1,
Cfap97d1, Creb3l2, Fadd, 2610028H24Rik, Lgals4, Htatsf1, Ercc4, Pcbp2, Ciapin1, Spock1, Sh3bp5, Atp5po, Kcnc3, Rexo2, Spata17, Srsf1, Mettl21a, Aldh1l2, Atp6v1e1, Gid8, Fgd5, Arhgap32, Scrn2, Tsfm, Csnk2b,
Etv5, Actn4, Spata13, Sigmar1, Emd, Cib2, Dnph1, Mcm3ap, Wfikkn2, Wdr95, Zfp51, Vamp8, Usp30, Tax1bp1, Ptbp2, Snrpb2, Prelid1, Pde1c, Afdn, Atxn7l1, Nphp3, Mbnl2, Telo2, Zfp346, Dctn5,
Oser1, Aspscr1, Max, Scml4, Trim36, L3mbtl3, Nup43, Ndel1, St6gal1, Nek9, Usp29, Gtf3a, Nr2f6, Ddx50, Cdc6, Tmem81, Cep85l, Dlg4, Eif3c, Nfic, Rnf128, Fnbp1l, Xrra1, Emc7, Vangl2,
Stag3, Pygb, Psmd12, Slc25a24, Anxa2, Ublcp1, Hexb, Ripor3, Psmb6, Lsm2, Pigx, Gtpbp10, Kctd18, Dffa, Dtna, Ogdhl, Vps13d, Kdm5d, Ost4, Dram2, Grb14, Kbtbd6, 2310034G01Rik, Spryd4, Exosc2,
Dctn2, Spry2, Fgf22, Ddx46, Chd6, Tti1, Entr1, Eme1, Ctdspl2, Calhm5, Gm8206, Pam16, Upf2, Bltp1, Phldb1, Gdi2, Sgta, Mlh3, Etl4, Golga5, Pgm2l1, 4931429L15Rik, Spg21, Slc25a17, Ciao2b,
Lcp1, Gtf2f1, Gramd2b, Fis1, Ssh3, Rbbp9, Cyth3, Bccip, Zfp169, Ppp1r16a, Niban1, Ccnb2, Ttc8, Relt, Zfp455, Zfp597, Gopc, Clcn3, Gpam, Cnot6l, Rprm, Mfsd12, Zfand6, Ogg1, Rbmx2,
Pidd1, Igf2, Pitx3, Psen2, Slc25a39, Six4, Prex2, Ccdc137, Hspa8, Wnt11, Rab11a, Gm21981, Tmem11, Acad9, Ergic3, Gpank1, Rcc1l, Dnai2, Nfkb1, Ccnh, Fstl3, 4930523C07Rik, Rnf111, Hars1, Rad54l,
Gm26920, Slc38a8, Map3k4, Zfp975, Fdxacb1, Gcg, Mis18bp1, Bax, Zdhhc18, Grm8, Camk1d, Dis3l2, Nfkbiz, Alg11, Faim, Iqcg, Pelo, Tnfrsf22, Rfesd, Mpv17, Idh3b, Limch1, Plek, Gm3336, Alkbh2,
Senp2, Ddo, Mettl6, Map3k5, Klf11, Pagr1b, Ppip5k1, Calcoco1, Ptges2, Trio, Gast, Rnf7, Azin2, Mcrip1, Nt5c3b, Hpse, Gh, Nme1, Tomm22, Fpgs, D8Ertd738e, Sntg1, Edaradd, Myo7a, Mrpl45,
Ctnnbip1, Nsd2, Plaa, Ap5s1, Ntrk3, A630001G21Rik, Tm4sf5, Gatb, Ttc9, Hgfac, Uggt2, Smad3, Asns, Alg8, Ier3ip1, Letmd1, Tmbim1, Prpf19, Stpg1, Fryl, Kcnk16, Vps39, Chga, Ttbk1, Pepd,
Gm2a, Zfp92, Lrrc23, Npy1r, Tatdn1, Echdc3, Nectin1, Hddc2, Sucla2, 1700010I14Rik, Orai3, Kif6, Dynlt1, Jmjd6, Zmiz1, Commd7, Rnpepl1, Lrrc3c, Cpa2, Tsc22d4, D2hgdh, Dph1, Cct5, Npas2, Foxs1,
Vdr, Gm49948, Rad51ap2, Guf1, Rbm5, Fbxl6, Mrpl44, Lca5l, Pcsk2, Zfp959, Ffar1, Gprin3, Tmod1, Tm9sf1, Wnt4, Lrrc15, Akap7, Dvl2, Milr1, Fdps, Ccp110, Cul9, Mns1, Recql5, Mier2,
Ctxn1, Zkscan5, Taf7, Ascl4, Slc4a7, Zkscan2, Hsph1, Gm37988, Ppp1r35, Ip6k2, Arrdc3, Mrpl1, Ghitm, Nsg2, Trib3, Cuedc1, Ift46, Rtf2, Nrep, Vps35, Rnf31, Gtf3c3, Camk2g, Zbtb40, Rps28,
Fam168a, Hells, Nufip2, Pex7, Kirrel2, Tubb6, Slc35f3, Nras, Mettl8, Cpsf1, Slc6a21, Mrps33, Colgalt1, Mettl22, Stx11, Rab29, Gsdma2, Aprt, Adck5, Nisch, Fam76b, Npepps, Naxd, Ccdc184, Capza1,
Snrpn, Mcc, Scmh1, Tia1, Srebf1, Map3k2, Cdk2ap1, Nme5, Sdhc, Mdn1, Cab39l, Tpp2, Slc26a2, Tmem179b, Ndufb11, Tmed2, Sco1, Polr2h, Lrrtm4, Ppp2r5b, Snw1, Slc39a6, Rfx1, Adar, Tnfaip8,
Dlgap5, Klhdc4, Ubb, Pmpcb, Cibar1, Ddrgk1, Gpatch2, Zc3h15, Gli2, Hcfc1r1, Caly, Smc3, Prkdc, Cep19, Plpp2, Appl2, Capzb, Tmem69, Jade1, Kif15, Lamp2, Phc3, Sf3a3, Olfml2b, Txnip,
2510039O18Rik, Fam227b, Chuk, Ripply3, Sec16b, Lrrc71, Adamtsl5, Sec22c, Zfp3, Arhgef1, Phf10, Frat1, Arg2, Btg2, Cactin, Zmym3, Wdr47, Ctnnd2, Zbtb6, Cwc25, Agfg1, Arhgap24, Mrpl28, Cotl1, Tnfsf10,
Gm10549, Pcdh15, Thra, Paics, Tmem98, Shcbp1l, Rbms2, Ikzf3, Dnm2, Gprc6a, Pcdhb10, Atrnl1, Ankrd13b, Npm3, Ehmt1, Ptpn3, Ska2, Mfsd2b, C2cd3, Hbq1b, Mef2c, Nap1l5, Zdhhc12, Suco, Xkr6,
Wdr38, Mocs1, Ift25, Timm17a, Ube2z, Marchf9, Ccdc87, Gfod1, Wdhd1, Nck2, Pierce2, Lhfpl2, Tns1, Dach1, Sgsm3, Cadps2, Sack1b, Adam33, Rps2, Gm8237, Pde10a, 2410002F23Rik, Slc25a22, Eeig1, Aip,
B3galt6, Ppil4, Drc12, Fxr2, Ramp1, Chrm3, Mphosph10, Cimip2a, Cybc1, Ndufa9, Accs, Dpp10, Zfp882, Tsc22d2, Ift56, Nfil3, Zbtb33, Trim44, Smarcd1, Grep1, Bcorl1, Cfap91, Or10s1, Postn, Fkbp1a,
Kcna7, Bsn, Rnf43, Gm5617, Slc25a33, Ppp3ca, Ndrg1, Pmpca, Zbtb18, Tmem94, Zdhhc3, Nlk, Sass6, Rngtt, Gfm2, Atmin, Ddias, Efcab11, Pitpnm1, Shoc2, Gadd45b, Pus3, Cdk13, Coxfa4l3, Crls1,
Fnta, Nherf2, Flywch2, Wsb1, Acsf3, Cxcl5, Exoc1, Nrg4, Pomt1, Kif14, Psmb7, D930020B18Rik, Depdc1a, Fbxo47, Sphk2, Ppp1r37, Aox3, Rps24, Usp20, Mrc2, Trappc9, Fam8a1, Adh1, Cdh4, Pcdhb11,
Pcdha7, Pitpnm2, Dnajb3, Mtmr2, Ube2l6, Nfkbie, Elovl7, Aida, Col26a1, Hectd3, Sec22b, Pkm, Usp43, Mybl2, Kmt5a, Aff2, Sil1, Lysmd4, Tcim, Kctd3, Atp8a1, Trir, Tmem8b, Zfp280b, Clec16a,
Timp3, Usp32, 1810010H24Rik, Clcn7, Mknk1, Fbxw5, Fancb, Ranbp10, Ccdc85c, Dhx32, Pwp1, Slc25a12, Gls2, Ppp1r13b, Pkd2, Xylb, Slc35f5, Il27ra, Cirsr, Ctnna2, Tm6sf1, Ldaf1, Optc, Srfbp1, Rpl8,
Exosc1, Eci1, Dnttip1, Zfp867, Dusp19, Mrps35, Dop1b, Tmem123, Atp5mc3, Ube2w, Jup, Smarcc2, Pctp, Pcdhb17, Lrif1, Cyp51, Tspan15, Dennd5a, Ston1, Ylpm1, Zrsr2, Fam135b, Tcea1, Ctdsp1, Acsl1,
Ugt2b34, Rab18, Adra2b, Ccdc68, Smad6, Odad2, Tusc2, Fam3d, Iglon5, Got2, Helz, Rbm8a, Plppr2, Zfas1, Epb41l4b, Cox6b1, Fbf1, Brdt, Xab2, Runx1t1, Dyrk2, Myo1d, Unkl, Sgf29, Bcat2,
Zfp825, Nudt16, Scp2, Itpk1, Cfap57, Lsm14b, Styxl1, Gm21974, Ccdc192, Mapk15, Zfp275, Pds5a, Tsnaxip1, Zfp948, Vmp1, S100a13, Il1b, Kif1b, Clrn3, Klhl12, Cercam, Castor1, Tpra1, Lrrtm1, P3h1,
Ccs, Rtn4, Coil, Cadm1, Twsg1, Arpin, Rpl36, Gabarapl2, Gm10964, Hif3a, Apc2, Ctsh, Slc16a9, Praf2, Tmem175, Esrp2, Rwdd2b, Sowahb, Tmem223, Atp2b4, Zfp451, Gspt2, Zfp467, Ube3b, Bpifb4,
Ftsj3, Necap2, Zcchc2, Itfg1, Ube4a, Tmcc2, Tph2, Zfp608, Syce2, Rpn2, Ap1ar, Cpeb1, Cd81, Mlxipl, Ddi2, Rnls, Ttc16, Plekhb1, Eif3l, Lrrcc1, Oxnad1, Acad8, Armcx5, Prkag1, Pdk2,
Zfand4, Uhmk1, Rbpms, Cdv3, Adam23, Zmynd10, Clcn2, Ino80d, Bola2, Trabd2b, Acot9, Zfp658, Poldip2, Gdpd2, Slc25a16, Nprl3, Kctd1, Tubb4b, Prr14l, Prkrip1, Myo1b, B4galnt4, St8sia3, Llph, Ccdc33,
Zmynd8, Bet1
